cardiac ventricle morphogenesis
Macaca mulatta, Gene Ontology annotations

The process in which the cardiac ventricle is generated and organized. A cardiac ventricle receives blood from a cardiac atrium and pumps it out of the heart.

Identifier: GO:0003208
Parent terms: is a cardiac chamber morphogenesis; part of cardiac ventricle development
Child terms with annotated genes: cardiac ventricle formation (4); cardiac left ventricle morphogenesis (12); cardiac right ventricle morphogenesis (15); ventricular cardiac muscle tissue morphogenesis (30)
Aspect: biological process
Evidence codes: IEA electronic annotation

Genes annotated directly: involved in, IEA (5):
- DLL4 (delta like canonical Notch ligand 4)
- ENG (endoglin)
- HEY2 (hes related family bHLH transcription factor with YRPW motif 2)
- HEYL (hes related family bHLH transcription factor with YRPW motif like)
- NOTCH1 (notch receptor 1)

Further genes annotated to more specific terms (42):
- BMP10 (bone morphogenetic protein 10)
- BMPR1A (bone morphogenetic protein receptor type 1A)
- CPE (carboxypeptidase E)
- DSP (desmoplakin)
- EDNRA (endothelin receptor type A)
- FOXF1 (forkhead box F1)
- FOXH1 (forkhead box H1)
- GATA3 (GATA binding protein 3)
- GATA4 (GATA binding protein 4)
- HAND1 (heart and neural crest derivatives expressed 1)
- HAND2 (heart and neural crest derivatives expressed 2)
- ISL1 (ISL LIM homeobox 1)
- JAG1 (jagged canonical Notch ligand 1)
- LRP2 (LDL receptor related protein 2)
- MED1 (mediator complex subunit 1)
- MESP1 (mesoderm posterior bHLH transcription factor 1)
- MYBPC3 (myosin binding protein C3)
- MYH6 (myosin heavy chain 6)
- MYL2 (myosin light chain 2)
- MYL3 (myosin light chain 3)
- NKX2-5 (NK2 homeobox 5)
- NOG (noggin)
- NPY2R (neuropeptide Y receptor Y2)
- NPY5R (neuropeptide Y receptor Y5)
- NRG1 (neuregulin 1)
- PKP2 (plakophilin 2)
- POU4F1 (POU class 4 homeobox 1)
- PROX1 (prospero homeobox 1)
- RBPJ (recombination signal binding protein for immunoglobulin kappa J region)
- SEMA3C (semaphorin 3C)
- SFRP2 (secreted frizzled related protein 2)
- SMAD7 (SMAD family member 7)
- SOX4 (SRY-box transcription factor 4)
- TBX20 (T-box transcription factor 20)
- TBX5 (T-box transcription factor 5)
- TGFB1 (transforming growth factor beta 1)
- TGFB2 (transforming growth factor beta 2)
- TGFBR1 (transforming growth factor beta receptor 1)
- TGFBR2 (transforming growth factor beta receptor 2)
- TNNC1 (troponin C1, slow skeletal and cardiac type)
- TNNT2 (troponin T2, cardiac type)
- ZFPM2 (zinc finger protein, FOG family member 2)
